Organism: Candida tropicalis MYA-3404
Source: Gene Ontology annotations
Aspect: biological process
Evidence codes: IEA electronic annotation

Genes annotated directly: acts upstream of or within, IEA (30):
CDC4, CDC53, CTRG_00472, CTRG_00656, CTRG_01046, CTRG_01346, CTRG_01426, CTRG_02089, CTRG_02092, CTRG_02341, CTRG_03025, CTRG_03559, CTRG_03720, CTRG_03923, CTRG_04237, CTRG_04248, CTRG_04611, CTRG_05682, DOA4, PRE10, PRE5, PRE9, PUP2, RTT101, SCL1,
SKP1, UBP1, UBP13, UBP6, YUH2

Further genes annotated to more specific terms (6):
- TIP120 (Tip120p)
- CTRG_00743 (uncharacterized protein)
- CTRG_02816 (uncharacterized protein)
- RAD23 (Rad23p)
- CTRG_01088 (arginyltransferase)
- RPN4 (stress-regulated transcription factor)

GO term: ubiquitin-dependent protein catabolic process
The chemical reactions and pathways resulting in the breakdown of a protein or peptide by hydrolysis of its peptide bonds, initiated by the covalent attachment of a ubiquitin group, or multiple ubiquitin groups, to the protein.
Identifier: GO:0006511
Synonyms: ubiquitin-dependent protein breakdown; ubiquitin-dependent protein catabolism; ubiquitin-dependent protein degradation; ubiquitin-dependent proteolysis
Parent terms: is a modification-dependent protein catabolic process
Child terms with annotated genes: protein arginylation (1); proteasome-mediated ubiquitin-dependent protein catabolic process (6)
